# TG(20:1(11Z)/22:5(4Z,7Z,10Z,13Z,16Z)/20:4(5Z,8Z,11Z,14Z))

Organism: Homo sapiens
Source: Harmonizome dataset HMDB Metabolites of Enzymes
Set type: metabolite
Association: protein-metabolite associations by manual literature curation
Measurement: association by literature curation

Genes (34):
APOA1, APOA4, APOA5, APOB, APOC3, APOE, CD36, CEL, CES1, CETP, CPT1A, CPT1B, CPT2, DGAT1, DGAT2, LIPA, LIPC, LIPE, LIPF, LIPG, LPL, MGLL, MOGAT1, MOGAT2, MOGAT3,
MTTP, P4HB, PLB1, PNLIP, PNLIPRP1, PNLIPRP2, PNPLA3, PNPLA4, SLC27A1

Link: http://www.hmdb.ca/metabolites/HMDB50726
